Organism: Mus musculus
Source: miEAA, GO Annotations indirect mature

microRNAs (13):
- mmu-miR-137-3p
- mmu-miR-21a-5p
- mmu-miR-329-3p
- mmu-miR-362-3p
- mmu-miR-369-3p
- mmu-miR-374b-5p
- mmu-miR-466i-3p
- mmu-miR-5101
- mmu-miR-5116
- mmu-miR-5123
- mmu-miR-5128
- mmu-miR-590-5p
- mmu-miR-703

microRNA set: tRNA 5'-leader removal (GO:0001682)
